Organism: Mus musculus
Source: Gene Ontology annotations
Aspect: cellular component
Evidence codes: NAS non-traceable author statement; TAS traceable author statement

Genes annotated directly (1):
- Col26a1: part of, TAS PMID:21421911; NAS PMID:29853175

GO term: collagen type XXVI trimer
A collagen homotrimer of alpha1(XXVI) chains.
Identifier: GO:1990324
Parent terms: is a collagen trimer; is a extracellular protein-containing complex; part of collagenous component of interstitial matrix
